Organism: Homo sapiens
Source: Enrichr library PFOCR Pathways 2023
Set type: genes read from a pathway figure of a published paper
Resource: https://pfocr.wikipathways.org/

Genes (15):
TPI1 PGM1 IDH1 ADH6 ACO1 MDH2 PGM2 ENO2 TH IDH2 MAL ACO2 CIT ADH4 ADH5

Gene set: PMC6833135 F3
Study: PMC6833135
